# mitochondrial phosphate ion transmembrane transport

Organism: Candida dubliniensis CD36
Source: Gene Ontology annotations
Aspect: biological process
Evidence codes: IEA electronic annotation

The process in which a phosphate ion is transported across a mitochondrial membrane, into or out of the mitochondrion.

Genes annotated directly (2):
- MIR1 (Mir1p): acts upstream of or within, IEA
- CD36_23670 (Cu/Pi carrier): acts upstream of or within, IEA

Identifier: GO:1990547
Parent terms: is a phosphate ion transmembrane transport
